Gene set: Hematopoietic PBMC BTO:0001008 234 replicate01-1
Species: Homo sapiens
Database: Enrichr library ProteomicsDB 2020
Set type: proteins with high abundance in a cell line or tissue by mass spectrometry
Resource: https://www.proteomicsdb.org/

Genes (1158):
RPS6KA5, ABI1, TOR1AIP1, SNX14, AFF4, WTAP, CUX1, BCL9L, ITSN2, SH3GLB2, VWF, TFPI, BANK1, TGFB1, NEDD1, NDUFS7, TES, BRD8, ARHGAP45, IRS2, NUDT3, VAMP7, NMNAT3, HDAC7, CD14,
C18ORF21, RANBP2, LATS1, LMBRD2, NR2C2, VAMP5, LNPK, SIK3, CEP128, COG1, RUFY1, MINK1, NQO2, RSBN1, TADA2B, EOGT, NRGN, ACYP1, POGLUT1, RAPGEF2, VPS29, KNG1, NEXN, DOK1, RASA2,
REST, STEAP3, POLI, DPM3, PRKAR2A, TBX3, DDX3Y, UIMC1, RAPGEF1, PCYT1A, DHRS7, ITPKB, DOCK5, PRNP, LRCH4, ARHGAP4, TTC21B, DYSF, UPRT, WIZ, ZNF512B, TNFSF13B, ALDH5A1, NFKBIB, LRRFIP2,
MTSS1, ANAPC16, OSBPL1A, DENND3, GIPC3, RELA, CAMP, OXSM, RAB24, SNAP23, ZC3H12D, SELENOF, C19orf25, TBC1D10B, PKN1, CNPY3, PRKD2, POLL, ISCA1, WDR83, RNASEL, DCTN1, ISCU, REEP3, MTHFS,
TMEM87B, CMTM4, HCK, APPL1, GOLGA4, CAMK1D, EPS15L1, SH3BGRL2, MPST, TRMT6, USP40, ATG2A, POLR2B, FAM177A1, LARP6, NAGK, IMPACT, ING5, CBLL1, ITGAX, PLEKHO2, SRGN, DUSP3, ASAH1, HECTD3,
TBC1D20, ZFYVE27, SHKBP1, PHF8, USP24, ARHGEF1, RHEB, NBN, PTGIR, EPDR1, GMEB2, CYP27A1, RAB10, RAB37, RGL2, TCF20, GIT2, TASP1, ITGA2, PRPF38B, MAPK14, PRG2, TRAPPC10, SS18L1, WAPL,
NDUFA10, PTPN12, CNST, RBBP5, SMAP2, GNG5, ATP6V1G1, CBX4, ATP6V1B2, MBOAT7, MFSD1, ARGLU1, NCKIPSD, WWP2, MAP2K4, SIGLEC9, MYO18A, SIK2, CEP170, KANSL3, SYK, SNX4, VARS2, XIRP1, ATF7IP,
ZFYVE1, SLC33A1, CYTIP, GNPAT, PTBP3, ABHD16A, RAB44, PLA2G12A, QKI, ALOX12, MBOAT1, MAPK3, MANSC1, CGGBP1, CXCL12, BCAP29, NUMB, SCAMP2, F2RL3, SLFN5, FRMPD3, CCDC59, AHCYL2, FGR, MYLK,
RGCC, TK2, ADAT1, GIMAP7, TSC1, RSRC2, CEP78, GIT1, AGPAT1, TAF6L, PHF20L1, DSC2, RUFY3, ARHGAP15, RRBP1, FHL3, GIMAP8, MAP4K4, WDR59, CCDC88B, TARS3, TECPR1, NAAA, PPP1R21, LMTK2,
GP6, PDE7A, SENP6, TRIM38, OCC1, C18orf32, CNTRL, CTSG, LMNB1, UBE2O, NFYC, MBD1, NMT2, BRCC3, HELZ, CD2, PDZD8, TXNRD2, GLCCI1, ACO1, TTC39B, ADD3, MTM1, SELL, SVIP,
TMEM179B, ADAM10, KRIT1, RBM15, PPP1R12C, PADI4, DNAJC30, GBP2, LMNB2, CRIP1, DOK2, PEX19, LIMD2, VCAN, B3GLCT, DOK3, PAIP2, BCR, RPIA, PURB, TAMM41, DDX55, SH2D1A, SURF1, OGFR,
PLEKHA1, RPS4Y1, PRKCA, GNAQ, STARD13, ARHGEF2, GOPC, ISCA2, TIPE2, PRKG1, HPSE, FLOT1, MYO5A, TRIM58, SATB1, ODF2, ATG5, PEPD, PLEKHG3, MED29, RAD50, RALGAPB, IGSF8, CDKN1B, CHID1,
AKNA, SPNS1, PARD3, FCHSD1, SYNE1, KCTD12, ERMP1, DNM1L, ATP2C1, FLII, MPP7, VCPIP1, MECP2, SP4, ARHGAP6, FGD2, GZMM, ABLIM1, ETV3, RGS19, ZC3H18, NUDT16, N4BP2, PMF1, NEIL2,
SETD1B, CD180, MME, DIDO1, PHF1, DPP8, RNF34, RNF168, STX4, CD99, BPGM, ARID4B, CRAT, ARL6IP4, FRMD4B, SLC30A9, YOD1, BTN3A3, MBTD1, PI4KA, WDR26, DPP4, TRAF3IP3, TXNIP, LCP2,
TIMM10, ITIH4, ELOVL7, AHCYL1, CCDC43, SENP7, KDM6A, SERPINB2, UNC45A, HINT3, POLR2C, STK39, BRPF1, GALM, FLI1, ZFAND2B, TBC1D10C, C19orf33, ROCK2, EHBP1L1, WDR13, NID1, FAHD1, PLBD2, MAPK7,
TPCN1, ZZEF1, DGKZ, ETV2, SLC16A7, DKC1, TBCK, CFH, HMGXB4, PDK1, TTC38, CAMK2G, ABCD1, FGD4, BICD2, BPI, LDLRAP1, TOM1L2, SPPL2A, LEF1, STON2, MSL1, TOLLIP, CYRIA, TAF1,
SLC38A10, ROCK1, CCNYL1, SPTA1, SP3, CBFB, PHF12, CYTH2, PLXNA2, VPS26B, CSTA, KAT6A, SERINC3, AKAP10, PLAUR, CSTF2, UBASH3B, PPIG, RETN, RCSD1, ANK1, PPM1B, ZNF146, CWF19L1, GBP5,
TRAPPC12, VASP, EEIG1, MYO1F, NMNAT1, TSPAN31, EMC6, FBXO7, COQ9, IKBKG, ZAP70, CENPC, NUP85, GRK5, SERPINB10, UBAC2, NHLRC2, PBXIP1, ASAP1, VPS13A, CFB, ARHGAP39, MBD4, PDGFA, RIT1,
UBIAD1, GALNS, LYST, INPP5K, GZMA, RIN3, STAB1, PROS1, FHOD1, FES, CD3E, JADE2, GABPA, ZNF185, FER, PCSK6, KIF2A, ARHGAP9, RPAIN, HK3, CLIP1, SERPINB8, GPRIN3, EVI5L, PPP1R2,
CSGALNACT2, SLC25A24, PLCG1, PRKAB2, GRN, CAPN7, BBC3, TNIK, PDE3A, COPS7A, RP2, AGO1, SIGIRR, DUS1L, VPS13C, ABT1, MAN2C1, COMMD6, CCDC91, ACOT8, RPS6KA1, OPTN, SNTB1, SLC25A15, MTIF2,
MBLAC2, CASZ1, ZNF148, VPS52, TSPAN14, PRKRIP1, RUNX1, ATM, RAB33B, SH3GL1, PDE5A, NID2, CBFA2T2, UBE2M, EHD3, PIK3R2, NIT1, IL16, MAP3K1, DIS3L, C9, OSBPL11, DNAJB6, CST3, RTCA,
PPP1R3D, SYF2, FGD3, PSTPIP2, NSD3, MAX, ZNF740, PDLIM5, PHKB, ANKRD27, SIN3A, LTF, IRAK4, GLYR1, TSLIG3B, UBTF, VTI1B, PPP1R3E, TMEM40, FAM20B, NBEAL2, TRIP12, ZFYVE16, IRF2, DOCK11,
FGFR1OP2, PLD4, MOB4, CSPP1, CTNNBIP1, STRN4, BPTF, ACOT9, EPC1, MTMR1, AGPAT3, ERCC5, DUSP22, BCOR, RAB11FIP3, RNF123, PDGFD, CDR2, HIP1R, RAB3D, BLTP2, CEP350, DBNL, RO60, MAP3K6,
TAPT1, CEP57, PPIL4, NLRX1, BBX, USP16, PYHIN1, ELMO2, NAIP, TAPBPL, DDAH2, RASGRP2, PCYT2, TBL1X, CD4, NSMCE4A, EPB41, RAB30, RNF169, MFSD6, UNK, C19orf53, CRLF3, EVI2B, SRSF4,
SELENOH, RAB29, BET1L, PRKAA1, CMIP, SLC27A4, SZT2, CABIN1, GMPR, RSU1, PIK3R1, PPP6R2, NSF, INPPL1, KCMF1, DACH2, KDM5A, RGS3, DGCR8, HIRIP3, CD109, TMF1, NUMBL, SYTL4, CD7,
ALAD, CARD8, TDP1, MAD2L1BP, STK32C, PIK3CB, NFATC1, CASP4, CCDC90B, NOP10, IGHMBP2, FN3K, CORO7, PDPR, NUMA1, CMPK2, ITPR1, CLYBL, CELF2, VPS33A, KIAA0513, GPX4, RBSN, ANKRD13A, CD226,
FAM76A, DGUOK, TNRC6B, BAG1, GZMK, MOB3C, SMU1, TSPAN9, FYN, COIL, DEPDC5, CLU, CXCR4, JAK2, CTSW, ING4, GALT, IGF2, PHACTR2, VEZF1, DMTN, RAD23A, YTHDC1, SLFN14, KSR1,
ITCH, MCRS1, ZC3H3, KNTC1, AGTPBP1, PLXDC2, MED15, CDK12, PHRF1, AMPD2, PRPF4, SLC44A2, SUSD1, AP3S2, PYURF, EVI5, STK17B, PCTP, SMAD2, SCAF1, EXOC3L4, EEIG2, GIMAP1, AZU1, AGTRAP,
ACSS2, NAXD, ADARB1, AFAP1, GUCY1B1, ZNRF2, TCOF1, PRKCQ, GPD1L, ECHDC3, GTPBP2, RTN4IP1, IKZF1, TAB1, UBL5, PFKFB3, KIF13B, GOSR2, RAB6B, RAPGEF6, CA13, GDAP2, STK10, TRERF1, NCOR1,
NPAT, ZC3HAV1, IMPA2, PRKAG1, CRELD1, SLC41A3, FCGR2B, EMSY, RAB12, MTMR6, CHCHD7, FN3KRP, FMR1, MBP, RNF14, TUT4, HINT2, RHBDF2, PDLIM2, GALNT1, DNAJC1, ACP3, APBB1IP, SPEN, PECAM1,
SV2A, N4BP1, PPP1R18, RPTOR, MTMR9, CA1, RAB3C, DPAGT1, GC, NNT, PAG1, GNAZ, SRP9, INPP5A, ITGAL, RABGAP1, ARHGAP25, EML3, TRMT61A, GNB4, HLA-DOB, CEP250, APOH, AGFG1, AKT2,
VPS37B, PRKAR2B, TRAF6, SETD1A, APP, ARID1B, REPS2, RBM7, SCLY, CHMP7, SIRT5, LMF2, ARHGEF18, NFS1, GRK6, NPC2, CTDP1, INO80E, MLKL, RBBP6, PCCA, MSRA, PLG, TSC22D4, ATP2A3,
HEXIM2, NCK2, LCN2, PRP4K, ZNF438, ZNF22, SERINC1, LPP, MED22, TRAPPC9, OXR1, BOD1L1, DNAJB2, SLC25A35, ANKRD16, RAP1GAP2, CD72, USP8, MYCBP2, SLC35A1, ATAD3A, LPGAT1, DIAPH1, SUMF1, AHDC1,
MLF2, ABLIM3, CAMK4, PPP3CA, TOR4A, IL17RA, ITGAM, AKAP13, TBC1D24, FAM107B, ZNF316, RIPK1, SCPEP1, DNAJB1, WDFY2, SHTN1, PNKD, FIS1, UBR2, UHRF2, MIB1, KIF16B, TIA1, VKORC1L1, TRRAP,
TMCC2, KAZN, CHCHD4, LIN9, DEF6, PHF3, GMPR2, GNPTG, HSP90AA4P, ATXN3, PPP2R5A, HMGN4, PIK3CG, SLC44A1, MIS12, ARHGAP10, RCHY1, PUM2, APOL3, PSMG4, ORM1, SNAP29, FHL1, GHITM, SPECC1,
LEMD2, GRB2, PRAM1, C2CD2L, ITGB2, UBN1, PSMD9, STAT5B, TTYH3, BRK1, MMP9, NBAS, VWA5A, BCAS3, SRCAP, CARD11, NUDT18, PTPRJ, INPP4A, SEPSECS, GUK1, MNT, ATRX, PHF2, ESAM,
ARG1, LOXL3, TFE3, USF2, DENND1A, SMTN, APPL2, OSBPL7, CHMP1B, BACH1, DYM, EXOC3L2, TC2N, MPI, BARD1, ITPRIP, DTD1, SAV1, SCARF1, LEMD3, ATXN1L, DAPP1, PRUNE2, NIPBL, SLAIN2,
GLIPR1, TIAM1, CYB5R4, PTPN18, CEP135, ALOX5AP, CREG1, PKHD1L1, ICAM2, DDRGK1, WRNIP1, EMILIN1, PCCB, PEAR1, ING1, KIAA0930, FOXK1, LYSMD2, MTMR12, MAN2A2, MYCT1, MEFV, FAM174A, NDUFB1, LEPROT,
MAOB, DGKA, IRF8, MPIG6B, CD36, THEMIS, GRIPAP1, PRRC2A, CR1, EXOSC2, HSD17B8, THYN1, LRRC8C, CASP1, AP3M2, WASF2, CTCF, UTP23, PHC3, CD55, SIAE, SLMAP, CD163, TLR2, CALCOCO1,
PLCB2, FBXO11, DCTN2, ZNF800, RGS18, MAGED2, UBL3, GPATCH8, ELANE, TNRC18, TMLHE, CDC42EP3, MLLT6, PNISR, CES1, PTDSS2, FAM76B, LPIN2, RNF13, RNF20, TSTD1, LRP1, RPS6KA3, TGFBRAP1, FLYWCH2,
MRGBP, CHAMP1, GIMAP5, EXOC8, S100A8, CMC1, PSTPIP1, SH3BP5L, JAM3, DPYD, SACM1L, BCL2, APOBR, HEBP2, SDC4, ZC3HC1, HEATR5B, LENG9, BRD3, PHF21A, PIP5K1C, SRPK2, BIN1, NDUFB5, SNX15,
POLR2I, TFPT, SERPINA1, NDEL1, AGA, KALRN, CCDC88A, GTF2IRD1, BROX, ZNF512, ITGA5, SLK, MPO, ATP2A2, TAOK1, EML4, AP4S1, CD6, ELP4, CCDC117, BST1, ZMYND11, WASF1, ITGB8, HDHD3,
SELPLG, C1orf198, CD5, RPRD2, MADD, PRTFDC1, RABEP2, RYR1, RAB11FIP1, LUC7L2, INF2, CNP, CEP41, IRAG1, SVIL, ATL1, MTIF3, PLBD1, ATP11B, SLAMF6, PRKCB, STX17, FSTL1, FAAP100, EGF,
WDR91, RTF1, KANSL2, NFATC2, BIRC6, ADD1, GIMAP4, TTC7B, CDKN2AIP, SLC4A1, TEP1, ARHGAP30, CD84, MEMO1, SETMAR, OPHN1, SLC17A5, GBA2, VPS11, ANO6, SNCA, FPGT, TMBIM1, AKAP8L, NIN,
CMTM6, JAK1, IRGQ, ACOX3, TGOLN2, SELENOO, ACOT1, PCNT, PPP2CB, HLA-E, WDR44, AGPAT4, RARS2, CCDC82, STRN, NRF1, MAP3K5, TNRC6C, GAS7, HOOK3, CCDC127, ACBD5, STXBP5, ALG1, ZNF48,
STIM1, MORC3, LAGE3, UBR1, APAF1, RGS6, PRKAR1B, NDUFB8, MSH3, UVRAG, RIPK2, PPIP5K2, MAP1S, MICU1, PIGS, ORAI1, GLG1, DCTN5, OGFRL1, ZBTB2, SREBF2, CD247, PPP1R11, UTRN, BCKDHB,
RNF31, RSBN1L, REPS1, ARHGAP18, GMFG, CCND3, HRNR, CXXC1
